ZBTB24 (zinc finger and BTB domain containing 24)
Homo sapiens, ChEA3 tissue library, osteoblast

Content: genes co-expressed with the factor in samples of this tissue

Co-expressed genes (300):
OPA1, ZNF644, CHD1, RIF1, TAF2, PTBP3, XPO4, TMED8, UTP20, PRKAR2A, TATDN2P2, LRRC58, ABCC4, PDS5A, RLIM, ZNF587B, TET2, ZNF518B, MGA, ATAD2B, ZNF407, ALMS1, LINS1, BCLAF1, DIP2B,
GAPVD1, DDI2, TMX2P1, PPP6R3, SBNO1, WDR36, PARN, MIB1, PBRM1, MED13, KLF12, KLHL8, USP9X, MCPH1, RICTOR, ARMCX5, NUFIP2, CPSF2, CAMSAP1, CUL5, SMAD1, TMEM33, CANX, NRIP1, HDLBP,
TPP2, POU2F1, ZNF551, PUS7L, RANBP2, USP24, CDC42SE2, PYGO1, PIK3C2A, CLTC, GPATCH2, TNPO3, CSDE1, SMARCAD1, LARP1B, EPC2, ERCC6L2, CADPS2, SHLD2, ZMYM4, ZNF280C, TRIM33, RP11-598P20.3, TRIO, ATG2B,
TLK2, FOXN2, CDK12, TRIP12, ZNF398, KDM5A, ADNP2, RBM12B, CHD4, AHCTF1, USP22, TAOK1, SEC31A, HEATR1, ZZZ3, LCOR, NFATC3, ACSL3, ARFGEF2, ICE1, PDE7A, UBR1, KIAA0586, PANK3, CSNK1G1,
DIS3, N4BP2, MSL2, RNF169, RO60, TASOR2, USP38, MTMR4, PPP4R1, ZNF813, NAA25, TRAPPC8, LMTK2, CCDC6, SKIC3, THUMPD1, ZBTB33, ZNF782, PTPN14, RPS6KC1, CLASP2, PTP4A2, MBNL1, DHX57, SLC12A2,
WDR7, COPA, ANAPC1, UBR5, ZBTB41, TMTC3, SLC16A7, PAFAH1B2, CNOT1, ZNF286A, PHF20L1, ACACA, DDX6, NSD1, PPIP5K2, CAND1, BIRC6, UBE3C, NIN, IQGAP1, SETMAR, DICER1, ARID2, GRPEL2, ASTE1,
REPS1, SRPK2, CDC42, SMG1, LIFR, SEC23A, UGGT1, DOCK1, LIG3, ATMIN, PRR14L, DMXL2, MED13L, SOAT1, NAA15, ANKRD17, PIKFYVE, ARHGAP42, MAPK6, GAN, ATP11C, ECPAS, USP45, UBE4A, TNKS2,
LNX2, NUP98, PAQR3, USP34, GTF3C4, BTBD7, ZNF81, ZNF555, RBBP5, CYP51A1, CEP350, ZBED6, SHPRH, POLR1A, G3BP1, CC2D2B, ARFGEF1, DYRK2, AVL9, TNPO1, RP11-113D6.10, ZYG11B, CA13, CCDC150P1, ZNF845,
AFG3L2, SETX, ZNF484, NCR3LG1, ATR, DGKH, RBM27, NOL10, SMG1P4, ACSL4, RASAL2, UFL1, ZNF507, ERBIN, COP1, SLC30A7, PSME4, STXBP5, DSE, MDN1, USP15, LRRC37A15P, GNAI3, PURB, UBE3A,
ZFX, TULP4, ZNF776, STAG1, ASAH2B, SRBD1, ASCC3, TTC3, TOMM70, GNL3L, AC092881.1, JAK2, SMC6, MTDH, THRAP3, SMCHD1, PELI2, EML4, EXOC5, PIP4K2A, NSUN3, MCM9, SPIN1, HERC1, EIF2S3,
ZNF236, HAPSTR1, CPNE8, FHIP1A, TENT2, WASHC4, FRS2, HECTD1, FOCAD, POLR3B, HEATR3, POGK, RP11-484L7.2, MRTFB, LDLR, PCM1, USP32, SLC35B4, ZNF805, NUP133, ZNF652, CAPRIN1, KIAA0825, USP6NL, NANP,
IDE, ZNF92, STRN, ZSCAN31, RSPRY1, GUF1, LTN1, ENAH, PIK3R4, ITPR2, CSNK1G3, RGPD8, INSIG1, SMG1P3, DHX29, CHD8, ZSCAN12, ZKSCAN2, LMBR1, ZBTB6, RP11-1264N5.1, MAGI3, ASH1L, PRPF40A, FOXP1
